Disease: Low oxygen affinity gamma chain hemoglobin disease
Species: Homo sapiens
Database: Orphanet rare diseases and associated genes
Description: Hemoglobinopathy Toms River is a rare, genetic hemoglobinopathy disorder, due to a defect in the gamma subunit of the fetal hemoglobin, characterized by neonatal cyanosis, low hemoglobin oxygen saturation levels without arterial hypoxemia, moderate anemia and reticulocytosis, not associated with heart or lung disease. Symptoms progressively subside within the first months of life.
Identifier: ORPHA:280615
Parent terms: is a Low oxygen affinity hemoglobin disease

Associated genes (1):
- HBG2 (hemoglobin subunit gamma 2): disease-causing germline mutation(s), PMID:21561349
